Organism: Macaca mulatta
Source: Gene Ontology annotations
Aspect: biological process
Evidence codes: IBA biological aspect of ancestor; IEA electronic annotation

Genes annotated directly (1):
- PALM3 (paralemmin 3): involved in, IBA

Genes annotated directly: involved in, IEA (4):
- IL36RN (interleukin 36 receptor antagonist)
- IRAK3 (interleukin 1 receptor associated kinase 3)
- PTPRC (protein tyrosine phosphatase receptor type C)
- SORL1 (sortilin related receptor 1)

Further genes annotated to more specific terms (49):
- ACKR5 (atypical chemokine receptor 5)
- ADIPOQ (adiponectin, C1Q and collagen domain containing)
- ANXA4 (annexin A4)
- APOA1 (apolipoprotein A1)
- ARG1 (arginase 1)
- BIRC7 (baculoviral IAP repeat containing 7)
- CACTIN (cactin, spliceosome C complex subunit)
- CCDC3 (coiled-coil domain containing 3)
- DCST1 (DC-STAMP domain containing 1)
- EIF4E2 (eukaryotic translation initiation factor 4E family member 2)
- F2RL1 (F2R like trypsin receptor 1)
- GAS6 (growth arrest specific 6)
- GIGYF2 (GRB10 interacting GYF protein 2)
- GPS2 (G protein pathway suppressor 2)
- H2BC11 (H2B clustered histone 11)
- IL1RN (interleukin 1 receptor antagonist)
- ISG15 (ISG15 ubiquitin like modifier)
- METTL3 (methyltransferase 3, N6-adenosine-methyltransferase complex catalytic subunit)
- MMP12 (matrix metallopeptidase 12)
- MUL1 (mitochondrial E3 ubiquitin protein ligase 1)
- NAIP (NLR family apoptosis inhibitory protein)
- NLRC5 (NLR family CARD domain containing 5)
- NOL3 (nucleolar protein 3)
- NR1H4 (nuclear receptor subfamily 1 group H member 4)
- OAS1 (2'-5'-oligoadenylate synthetase 1)
- OAS3 (2'-5'-oligoadenylate synthetase 3)
- OTOP1 (otopetrin 1)
- OTUD4 (OTU deubiquitinase 4)
- PADI2 (peptidyl arginine deiminase 2)
- PARP14 (poly(ADP-ribose) polymerase family member 14)
- PTPN2 (protein tyrosine phosphatase non-receptor type 2)
- PYDC2 (pyrin domain containing 2)
- RAD51D (RAD51 paralog D)
- RNF113A (ring finger protein 113A)
- ROBO1 (roundabout guidance receptor 1)
- SAMHD1 (SAM and HD domain containing deoxynucleoside triphosphate triphosphohydrolase 1)
- SH2B3 (SH2B adaptor protein 3)
- SLIT2 (slit guidance ligand 2)
- SLIT3 (slit guidance ligand 3)
- STAP1 (signal transducing adaptor family member 1)
- STAT2 (signal transducer and activator of transcription 2)
- TAX1BP1 (Tax1 binding protein 1)
- TRAIP (TRAF interacting protein)
- TREM2 (triggering receptor expressed on myeloid cells 2)
- TTLL12 (tubulin tyrosine ligase like 12)
- USP18 (ubiquitin specific peptidase 18)
- USP25 (ubiquitin specific peptidase 25)
- XIAP (X-linked inhibitor of apoptosis)
- YTHDF2 (YTH N6-methyladenosine RNA binding protein F2)

GO term: negative regulation of cytokine-mediated signaling pathway
Any process that stops, prevents, or reduces the frequency, rate or extent of the cytokine mediated signaling pathway.
Identifier: GO:0001960
Synonyms: down regulation of cytokine mediated signaling pathway; down-regulation of cytokine mediated signaling pathway; downregulation of cytokine mediated signaling pathway; negative regulation of cytokine and chemokine mediated signaling pathway; negative regulation of cytokine mediated signaling pathway; negative regulation of cytokine mediated signalling pathway
Parent terms: is a regulation of cytokine-mediated signaling pathway; is a negative regulation of signal transduction; is a negative regulation of response to cytokine stimulus
Regulates: negatively regulates cytokine-mediated signaling pathway
Child terms with annotated genes: negative regulation of tumor necrosis factor-mediated signaling pathway (17); negative regulation of type II interferon-mediated signaling pathway (4); negative regulation of type I interferon-mediated signaling pathway (17); negative regulation of chemokine-mediated signaling pathway (7); negative regulation of Kit signaling pathway (1); negative regulation of interleukin-2-mediated signaling pathway (1); negative regulation of interleukin-4-mediated signaling pathway (1); negative regulation of macrophage colony-stimulating factor signaling pathway (2); negative regulation of interleukin-17-mediated signaling pathway (1); negative regulation of interleukin-1-mediated signaling pathway (3)
